SYNJ2BP-COX16 (Homo sapiens): relations recorded in curated interaction databases

SYNJ2BP-COX16 interacts with AKAP1 (BioGRID) [PMID 34079125]; OMA1 (BioGRID) [PMID 31617661]; RAF1 (BioGRID) [PMID 36244648]; TRIM67 (BioGRID) [PMID 36215168].